# trachea gland development (GO:0061153)

Organism: Mus musculus
Source: miEAA, GO Annotations indirect mature

microRNAs (19):
mmu-miR-466f-3p, mmu-miR-3101-5p, mmu-miR-208a-5p, mmu-miR-329-3p, mmu-miR-467h, mmu-miR-362-3p, mmu-miR-693-3p, mmu-miR-129-5p, mmu-miR-1971, mmu-miR-1981-5p, mmu-miR-449a-5p, mmu-miR-3089-5p, mmu-miR-466f, mmu-miR-3067-5p, mmu-miR-467e-5p, mmu-miR-1195, mmu-miR-5129-5p, mmu-miR-669n, mmu-miR-26b-5p
